Gene list: ADGRG7 IDG GPCR ARCHS4 coexpression
Species: Homo sapiens
Database: Enrichr library ARCHS4 IDG Coexp
Set type: genes whose expression correlates most with the named gene across public RNA-seq samples
Resource: http://amp.pharm.mssm.edu/archs4

Genes (299):
CDC42EP5, RBP2, KCNJ13, PRR15L, CHP2, TMEM54, AADAC, ST6GALNAC1, MYO1D, SLC51B, BCL2L15, LRRC19, IL22RA1, CORO2A, MYO15B, SLC17A4, ENTPD5, LGALS4, PLA2G2A, DNASE1L3, PLB1, SLC44A4, VNN1, UGT2B17, GBP3,
TM6SF2, TFF3, MOGAT2, CCL15-CCL14, ITLN2, GSTA1, DUOX2, NBL1, NXPE2, TMEM82, SLC7A9, TM9SF3, LGALS2, TRIM15, CDX2, CYBRD1, ACSL5, ACY1, CIDEB, ACE2, ACE, CLDN15, C3orf85, CES2, TMEM45B,
AGR3, SMPD3, ENPP7, AGR2, GK, CCL11, UNC5CL, SLC46A3, ADTRP, EPCAM, TMEM92, ARL14, SLC9A3, DSC2, REG3A, GPA33, MYO5B, SULT1A2, HKDC1, EPS8L3, BTNL3, SLC10A2, GBA3, TJP3, SI,
SOWAHB, C1orf115, MYO7B, CYP2J2, RBM47, NR1I2, LRRC31, NR1H4, ANKS4B, LIMA1, BNIP5, DDC, FMO1, MS4A18, ENPEP, UGT2A3, TINAG, GDA, B3GNT3, HTR4, POF1B, SLC39A5, CLRN3, CCDC68, ENTPD7,
PCK1, MUC3A, SH3D19, ATP8B1, LCT, PRSS8, CDHR2, SLC23A1, GALNT4, FAM3D, CDHR5, PIGR, CD2AP, CAPN9, VDR, FMO5, DEFA6, TMEM253, GALNT3, SULT1A4, CUBN, GUCA2A, APOA4, ST14, NLRP6,
RP11-407N17.3, RETSAT, FAM3B, AOC1, EPB41L4B, GCNT3, REP15, CREB3L3, RP11-400G3.5, XDH, KCNK5, TDP2, NR5A2, MALL, CAPN5, CMPK1, ANPEP, TBX10, C11orf86, SLC5A12, CLDN7, MISP, MUC2, CBLC, AGPAT2,
CRYL1, GGT6, SLC40A1, PPP1R14D, GPR160, ZZEF1, CBR1, PLCB3, SLC3A1, OAT, SLC5A1, PLD1, NOS2, ENTPD8, EPHX2, NEURL1B, MYH14, REG4, SULT1B1, URAD, ATP1A1, MTMR11, SLC28A1, HEPH, DEFA5,
SLC13A2, TMEM252, TM4SF20, MGAM, LRRC66, CDX1, HHLA2, TMEM37, CYP4F12, NHERF4, SLC1A1, INAVA, FABP1, ARHGEF16, HSD17B11, ALPI, KRT20, MEP1A, HNF4A, CYP3A5, UGT1A10, SLC7A7, FUT3, MYRFL, RP11-77K12.7,
MUC13, ITLN1, OTC, PTPRH, MTTP, XPNPEP2, DQX1, CYP4F2, VIL1, PRAP1, CCL25, PLS1, DMBT1, MS4A10, MGAT4A, CALML4, BAIAP2L2, ERICH4, HPGD, ALDOB, ABCG2, TUBAL3, KHK, CPO, C17orf78,
REG1B, GATA5, IHH, OLFM4, USH1C, ISX, GMDS, HSD17B2, SCIN, CDH17, FCGBP, DPP4, MALRD1, CLCA1, DHRS11, ZG16, SLC15A1, DGAT1, FABP6, AMN, GUCA2B, SLC6A19, SPINK4, RNF128, CYP2C18,
MYO1A, SDCBP2, LPGAT1, KLF5, SMIM24, SUCLG2, PLA2G12B, MEP1B, ACOX1, MAOA, NR3C2, NAALADL1, UGT1A5, TMIGD1, SELENOP, VILL, ASAH2, PLEKHG6, GIPC2, GNA11, TMEM236, DPEP1, A1CF, B3GALT5, AKR7A3,
BTNL8, PBLD, PDZK1, PRR15, MUC17, ANO9, NAT2, APOBEC1, SLC51A, TRPM6, SLC13A1, GUCY2C, CASP5, ADAMDEC1, TSPAN8, SOWAHA, IGHA2, SLC5A9, PEPD, LEAP2, PHGR1, CGN, PCK2, HNF4G
